Organism: Caenorhabditis elegans
Source: Gene Ontology annotations
Aspect: cellular component
Evidence codes: IBA biological aspect of ancestor; IDA direct assay; IEA electronic annotation

Genes annotated directly (3):
- lgc-36 (Ligand-Gated ion Channel): is active in, IBA
- lgc-37 (Ligand-Gated ion Channel): is active in, IBA
- clr-1 (Receptor-type tyrosine-protein phosphatase;protein-tyrosine-phosphatase): located in, IDA PMID:29742100

Genes annotated directly: located in, IEA (36):
acc-2, lgc-58, lgc-48, lgc-33, lgc-49, lgc-52, lgc-32, lgc-26, mod-1, avr-15, lgc-54, acr-17, lgc-28, exp-1, avr-14, lgc-46, lgc-56, lgc-24, lgc-53, lgc-51, lgc-25, lgc-47, lgc-42, lgc-41, lgc-40,
lgc-39, acc-3, pbo-5, lgc-23, lgc-45, acr-18, acc-4, pbo-6, lgc-44, glc-4, acc-1

Further genes annotated to more specific terms (76):
lgc-21, acr-24, asic-1, lgc-57, gab-1, acr-3, acr-16, nsy-1, lgc-4, lev-8, lgc-38, F35H10.10, lev-1, unc-29, deg-3, shw-3, glr-3, egl-36, nmr-2, lgc-20, glr-5, glr-4, add-1, unc-63, dop-3,
lin-10, acr-8, add-2, dlg-1, F41H10.4, glr-1, oxi-1, unc-122, dlgr-1, glr-6, lgc-55, lgc-27, acr-11, glc-1, lin-46, snf-6, acr-5, mgl-2, glc-2, unc-43, lin-7, unc-38, stg-1, nab-1, efk-1,
gopc-1, acr-25, lgc-50, kel-8, sol-1, Y57G11C.22, acr-6, acr-9, gar-1, acr-10, casy-1, acr-19, slo-1, acr-15, glr-2, eat-2, acr-7, VM106R.1, lgc-22, acr-21, acr-14, dop-4, acr-2, moc-1, shw-1,
shn-1

GO term: postsynapse
The part of a synapse that is part of the post-synaptic cell.
Identifier: GO:0098794
Parent terms: is a cellular anatomical structure; part of synapse
Child terms with annotated genes: dendritic spine (2); postsynaptic membrane (63); postsynaptic endosome (1); postsynaptic specialization (28)
